# Dextropimaric acid

Organism: Homo sapiens
Source: DSigDB
Evidence: PubChem bioassay activity

Targets (1):
- CYP2C9 (cytochrome P450 family 2 subfamily C member 9): Potency 6.3096 uM
